GO term: cellular response to osmotic stress
Species: Xenopus tropicalis
Database: Gene Ontology annotations
Description: Any process that results in a change in state or activity of a cell (in terms of movement, secretion, enzyme production, gene expression, etc.) as a result of a stimulus indicating an increase or decrease in the concentration of solutes outside the organism or cell.
Identifier: GO:0071470
Synonyms: cellular osmotic response; cellular osmotic stress response
Parent terms: is a response to osmotic stress; is a cellular response to chemical stress; is a cellular response to abiotic stimulus
Child terms with annotated genes: osmosensory signaling pathway (6); cellular hyperosmotic response (2)
Aspect: biological process
Evidence codes: ISS sequence or structural similarity

Genes annotated directly (1):
- lrrc8e (leucine rich repeat containing 8 VRAC subunit E): acts upstream of or within, ISS

Further genes annotated to more specific terms (8):
- oxsr1 (oxidative stress responsive kinase 1)
- trpv4l (transient receptor potential cation channel, subfamily V, member 4 like, gene 1)
- LOC100494817 (transient receptor potential cation channel subfamily V member 4)
- trpv4 (transient receptor potential cation channel, subfamily V, member 4)
- trpv3 (transient receptor potential cation channel, subfamily V, member 3)
- trpv4l.2 (transient receptor potential cation channel, subfamily V, member 4 like, gene 2)
- stk39 (serine/threonine kinase 39)
- trpv4l.3 (transient receptor potential cation channel, subfamily V, member 4 like, gene 3)
